Organism: Homo sapiens
Source: Harmonizome dataset GeneRIF Biological Term Annotations
Set type: biological term
Association: gene-biological term associations from literature-supported statements describing functions of genes
Measurement: association by literature curation

Genes (68):
ANOS1, ASCL1, ATAD3A, CD44, CDKN1B, CNP, CNTN1, CSPG4, DDR1, DISC1, DUOX1, DUOX2, DUSP15, E2F1, ELP1, ERBB4, FABP7, FGF2, FGFR1, FGFR2, FGFR3, GAS6, HDAC1, HLA-DRB1, HSPE1,
HTATIP2, HTR2A, IGF1, IGF2, IL10, ILK, KCNJ10, LIF, LINGO1, LPAR1, MAL2, MBP, MOBP, MOG, MYOC, MYT1, NFIA, NGFR, NRG1, NRG3, OLIG1, OLIG2, PDE7A, PLA2G2A, PLP1,
PTPRZ1, QKI, RXRG, S100B, SLC8A1, SLC8A2, SLC8A3, SNCA, SOX10, SOX17, SPAM1, TLR2, TNFRSF1B, TNFSF10, UHRF1, WASF1, WDR1, ZNF536

Set: oligodendrocyte
One of the cells comprising the oligodendroglia. (BRENDA Tissue and Enzyme Source Ontology, BTO_0000962)
